# signal release

Organism: Macaca mulatta
Source: Gene Ontology annotations
Aspect: biological process
Evidence codes: IEA electronic annotation

The process in which a signal is secreted or discharged into the extracellular medium from a cellular source.

Genes annotated directly (3):
- ABCA1 (ATP binding cassette subfamily A member 1): involved in, IEA
- ADAM17 (ADAM metallopeptidase domain 17): involved in, IEA
- ADAM8 (ADAM metallopeptidase domain 8): involved in, IEA

Further genes annotated to more specific terms (90):
BEST1 CADPS CADPS2 CDK16 CPLX1 CPLX3 CPLX4 DOC2A DOC2B DOC2G EDN1 EDN3 EDNRB EFR3A EXOC3L1 FCER1G FFAR4 FOXD1 FSHB FSHR GHRH HNF1A HNF1B INHBA KCNQ1
LEP LIN7A LIN7B MAFA NAPA NIBAN2 NOS2 OTOF PARK7 PDZD11 PORCN PPFIA3 PRKACA PRRT2 PTPRN PTPRN2 RAB11B RAB11FIP2 RAB1A RAB3A RIMS1 RIMS2 RIMS3 RPH3A RPH3AL
SLC18A2 SLC30A8 SLC44A4 SNAP23 SNAP25 SNAP29 SNAP47 SNAPIN SNCA SNX19 STX11 STX19 STX1A STX1B STX2 STXBP1 STXBP2 STXBP3 SV2A SYK SYN1 SYN2 SYN3 SYT1 SYT11
SYT13 SYT2 SYT4 SYT5 SYT7 SYT8 SYT9 TBX3 UNC13A UNC13B UNC13C VAMP2 VIP WLS WNK4

Identifier: GO:0023061
Synonyms: signal secretion
Parent terms: is a secretion by cell; part of cell-cell signaling
Child terms with annotated genes: serotonin secretion (3); renin secretion into blood stream (1); prostaglandin secretion (2); hormone secretion (34); Wnt protein secretion (2); acetylcholine secretion (1); signal release from synapse (54)
